PIK3C2A (phosphatidylinositol-4-phosphate 3-kinase catalytic subunit type 2 alpha)
Homo sapiens, KEA3, PhosphoSitePlus 2021 library

Content: substrates from PhosphoSitePlus

Substrates (2):
PRKCI, SGK1
